# hemorrhagic disease

Organism: Homo sapiens
Source: Alliance of Genome Resources disease annotations
Further genes annotated only to more specific terms: 332
Evidence codes: IAGP association of genotype and phenotype

Spontaneous or near spontaneous bleeding caused by a defect in clotting mechanisms (BLOOD COAGULATION DISORDERS) or another abnormality causing a structural flaw in the blood vessels (HEMOSTATIC DISORDERS).

Associated genes (1):
- SERPINE1 (serpin family E member 1): implicated, IAGP

Identifier: DOID:2213
Synonyms: ABNORMAL BLEEDING; hemorrhagic diatheses; hemorrhagic diathesis; hemorrhagic disorder; hemorrhagic disorders
Parent terms: is a blood coagulation disease
Child terms with annotated genes: alpha-2-plasmin inhibitor deficiency (1); disseminated intravascular coagulation (16); vitamin K deficiency bleeding (1); factor VIII deficiency (18); hemophilia B (2); factor XIII deficiency (3); factor VII deficiency (1); factor V deficiency (4); blood platelet disease (169); factor X deficiency (1); factor XI deficiency (1); factor XII deficiency (1); prothrombin deficiency (2); congenital afibrinogenemia (3); purpura (41); vascular hemostatic disease (168); Wiskott-Aldrich syndrome (4)
